D5 dopamine receptor binding
Caenorhabditis elegans, Gene Ontology annotations

Binding to a D5 dopamine receptor.

Identifier: GO:0031752
Synonyms: D1B dopamine receptor binding
Parent terms: is a dopamine receptor binding
Aspect: molecular function
Evidence codes: IBA biological aspect of ancestor

Genes annotated directly (1):
- gpa-12 (Guanine nucleotide-binding protein alpha-12 subunit): enables, IBA
